Set: Cytosolic sulfonation of small molecules
Species: Homo sapiens
Database: Enrichr library BioPlanet 2019
Set type: genes taking part in a curated pathway
Resource: https://tripod.nih.gov/bioplanet/

Genes (13):
- SULT1C2 (sulfotransferase family 1C member 2)
- SULT1A3 (sulfotransferase family 1A member 3)
- SULT4A1 (sulfotransferase family 4A member 1)
- SULT2A1 (sulfotransferase family 2A member 1)
- PAPSS1 (3'-phosphoadenosine 5'-phosphosulfate synthase 1)
- PAPSS2 (3'-phosphoadenosine 5'-phosphosulfate synthase 2)
- SULT1B1 (sulfotransferase family 1B member 1)
- BPNT1 (3'(2'), 5'-bisphosphate nucleotidase 1)
- SULT2B1 (sulfotransferase family 2B member 1)
- SULT1C4 (sulfotransferase family 1C member 4)
- SULT1A1 (sulfotransferase family 1A member 1)
- SULT1E1 (sulfotransferase family 1E member 1)
- SULT1A2 (sulfotransferase family 1A member 2)
